Organism: Mus musculus
Source: Rat Genome Database disease ontology annotations
Evidence codes: IAGP association of genotype and phenotype; ISO sequence orthology

Genes annotated directly (2):
- Dok7 (docking protein 7): IAGP from MouseDO; ISO from CTD; ISO from OMIM; 1 more
- Gys1 (glycogen synthase 1, muscle): ISO from ClinVar PMID:25741868

Disease: congenital myasthenic syndrome 10
A congenital myasthenic syndrome characterized by autosomal recessive inheritance of a postsynaptic defect affecting endplate maintenance of the NMJ and development of limb-girdle weakness in the first decade of life that has material basis in homozygous or compound heterozygous mutation in the DOK7 gene on chromosome 4p16.
Identifier: DOID:0110668
Synonyms: CMS10; CMS Ib; congenital muscular dystrophy merosin-positive; congenital myasthenic syndrome type Ib; LGM
Parent terms: is a congenital muscular dystrophy; is a autosomal recessive disease; is a congenital myasthenic syndrome
